Relations of Homo sapiens IZUMO3 in curated interaction databases, through Pathway Commons

IZUMO3 interacts with PRKN (BioGRID) [PMID 35509820].